# Paratuberculosis

Organism: Homo sapiens
Source: Comparative Toxicogenomics Database

Marker or mechanism genes (6):
- AOC3 (amine oxidase copper containing 3): PMID 22633222
- C1R (complement C1r): PMID 22633222
- C3 (complement C3): PMID 22633222
- F2 (coagulation factor II, thrombin): PMID 22633222
- GSN (gelsolin): PMID 22633222
- TF (transferrin): PMID 22633222

Identifier: MESH:D010283
